Organism: Homo sapiens
Source: Harmonizome dataset GO Molecular Function Annotations 2025
Set type: molecular function
Association: gene-molecular function associations from curated gene annotations
Measurement: association by literature curation

Genes (25):
- APOA1 (apolipoprotein A1)
- DPP4 (dipeptidyl peptidase 4)
- EPHA7 (EPH receptor A7)
- NRG1 (neuregulin 1)
- NRG3 (neuregulin 3)
- SEMA3A (semaphorin 3A)
- SEMA3B (semaphorin 3B)
- SEMA3C (semaphorin 3C)
- SEMA3D (semaphorin 3D)
- SEMA3E (semaphorin 3E)
- SEMA3F (semaphorin 3F)
- SEMA3G (semaphorin 3G)
- SEMA4A (semaphorin 4A)
- SEMA4B (semaphorin 4B)
- SEMA4C (semaphorin 4C)
- SEMA4D (semaphorin 4D)
- SEMA4F (ssemaphorin 4F)
- SEMA4G (semaphorin 4G)
- SEMA5A (semaphorin 5A)
- SEMA5B (semaphorin 5B)
- SEMA6A (semaphorin 6A)
- SEMA6B (semaphorin 6B)
- SEMA6C (semaphorin 6C)
- SEMA6D (semaphorin 6D)
- SEMA7A (semaphorin 7A (JohnMiltonHagen blood group))

Gene set: chemorepellent activity
Providing the environmental signal that initiates the directed movement of a motile cell or organism towards a lower concentration of that signal. (Gene Ontology, GO_0045499)
Link: http://amigo.geneontology.org/amigo/term/GO:0045499
